Organism: Homo sapiens
Source: ChEA3 tissue library, lung
Content: genes co-expressed with the factor in samples of this tissue

Co-expressed genes (300):
KLHL31, GNL3LP1, MBD3L1, RP11-446E24.4, RP11-642D6.1, HMGN2P25, HMGN1P26, BTF3P2, RP11-5A11.2, RPS3AP41, RP1-28C20.1, SKA3, H2AZP4, MRE11P1, MAD2L1, NUP35, DPY19L1P2, PRELID1P3, CLNS1A, NOL11, PTTG1, ETF1P3, RP1-232L24.4, AC006014.8, SRPK1,
BRME1, ZNF77, PPAT, MRPS30, AC006538.4, BUB1, RPS15, METAP1D, DDX31, GLO1, MSH2, CCNB1, DLGAP5, IQGAP3, ZNF786, RPL7P57, MATN4, RP11-445P17.6, MELK, E2F8, CCDC138, RAD51AP1, RTKN, CDCA3, RP11-366M4.15,
RFC3, DCUN1D4, ZNF695, ZNHIT6, TRAIP, NUF2, AURKA, TTI1, CT83, CKS1B, OTUD6B, KHDC4, CKS2, RFC5, NDC80, FIRRM, SMG5, DKKL1, ZNF280C, DAP3, ZNF418, NAGS, ZFP37, PAICS, LA16C-360H6.2,
TROAP, USP21, CTB-60B18.22, RAD54L, GRIN1, MTNAP1, KIF4B, AQP11, NUP155, DDX18, GUF1, WRAP53, H2AZ1, EXOSC3, RHEBL1, ADGRF3, CEP128, POC5, SNRPCP4, RP11-77K12.1, DCUN1D5, PSMD12, FANCL, CDC20, CDCA2,
HAPLN2, MTERF1, C8orf33, ARMCX5, WNK3, PMS2, CCDC15, CCNB2, C5orf34, HMGB1P47, PIAS3, AURKB, KIF18A, CCR10, ZNF300, WDR3, CTD-2583A14.10, UBE2C, PDSS1, SUV39H2, ZNF696, PIK3R4, PWP2, OR8B9P, EFNB3,
MORN1, PARP2, KNSTRN, IL17RD, TEKT4P2, TRMT5, HSP90AB1, RAC1P5, PPIH, ZNF594, EZH2, PSRC1, RP11-22B10.3, MPHOSPH10, RCC1, KIF15, RP11-474G23.1, NEU3, WDR70, TFAP2A, RP11-562I5.2, LRPPRC, RPL7P35, AFG2A, DCAF16,
RLIG1, PPAN, KRT17P7, ARL14, ATP5PDP2, ATL2, RRP7BP, AC005307.3, EXOSC10, TEX10, WDR4, HNRNPC, CHAC2, FOXJ3, ZNF84, TCERG1, PRIM1, TPX2, ANAPC1, HJURP, RP11-125H8.1, TRMU, GCFC2, AC145212.1, NUCLEOLIN,
PYY, CEP85, RP11-1021N1.1, ERCC6L, EFNA4, RP11-330C7.3, NUSAP1, KIFC1, POLR1B, DDX12P, SLC35F2, CDCA8, PPIA, GPHN, WDHD1, THUMPD2, SACK1D, ZNF528, AC006486.9, CCDC142, KCNQ5, RP11-255H23.5, PRRC2A, DNAJC2, PRP4K,
AC027612.6, IFT80, CALR3, RPS6KB2, LNP1, GBX2, DBF4B, CKAP2L, C17orf100, NANP, ZNF112, GEMIN2, ZFR, RP11-51L5.3, ANP32E, RRM2, L3MBTL1, FANCA, ABCC11, PTCD3, XPO5, BCKDHB, FBXO5, FIGN, ZIC4,
CDKN3, CHTF18, WNT8B, PRKDC, NUP43, DEPDC1B, CEP295, HNRNPA2B1, PFDN2, ZNF678, LCORL, ZKSCAN8, SMC1B, NELFCD, NUP42, OR10AE3P, RFC1, ZNF607, HSPE1, PUS7, FANCG, MECR, RTEL1, RBM39, AC009237.8,
CYCSP34, GJB7, VPS52, RUVBL1, SALL4P7, DEPDC1, UBE2T, RPL35AP26, DDX10, H2BC13, RPS4XP23, R3HDM1, HMGN2P32, TRIM37, NIF3L1, HOXC11, POLR2D, UTP14A, RPF1, BUB1B, PPP1R14BP2, RAD1, SF3B6, AC005086.1, ZMYM3,
PITX3, ALG8, MCM10, PFDN6, SRSF10, MRPL19, ANLN, LIN9, DNMT1, FAM117A, LEKR1, ATXN7L2, RP11-49P4.7, LARS1, CFAP20DC, GDF9, RP11-792A8.3, ISG20L2, NCAPH, MRPL3, DDX27, CDC23, DHX37, ZNF137P, MSH6

Transcription factor: ZNF391 (zinc finger protein 391)
